Organism: Homo sapiens
Source: Orphanet rare diseases and associated genes

Associated genes (1):
- CSF3R (colony stimulating factor 3 receptor): disease-causing germline mutation(s) (loss of function), PMID:24753537

Disease: Autosomal recessive severe congenital neutropenia due to CSF3R deficiency
A rare, genetic, primary immunodeficiency disorder characterized by predisposition to recurrent, life-threatening bacterial infections associated with decreased peripheral neutrophil granulocytes (absolute neutrophil count less than 500 cells/microliter), resulting from recessively inherited loss-of-function mutations in the CSF3R gene. Full maturation of all three lineages in the bone marrow and refractoriness to in vivo rhG-CSF treatment are associated.
Identifier: ORPHA:420702
Parent terms: is a Autosomal recessive severe congenital neutropenia
